# GO0030814 regulation of camp metabolic process

Organism: Mus musculus
Source: miEAA, miRWalk GO mature

microRNAs (4):
- mmu-miR-324-3p
- mmu-miR-124-3p
- mmu-let-7d-5p
- mmu-miR-340-5p
